# Familial Partial Lipodystrophy Type 9

Organism: Rattus norvegicus
Source: Rat Genome Database disease ontology annotations
Evidence codes: ISO sequence orthology

An autosomal recessive metabolic disorder characterized by the loss of adipose tissue resulting in a lean appearance with muscular hypertrophy, usually most apparent in the limbs and trunk. Caused by homozygous mutation in the PLAAT3 gene on chromosome 11q12.

Genes annotated directly (1):
- Plaat3 (phospholipase A and acyltransferase 3): ISO from OMIM; ISO from ClinVar PMID:25741868

Identifier: DOID:9008877
Synonyms: FPLD9
Parent terms: is a familial partial lipodystrophy
